# regulation of T cell tolerance induction

Organism: Sus scrofa
Source: Gene Ontology annotations
Aspect: biological process
Evidence codes: IBA biological aspect of ancestor; IEA electronic annotation

Any process that modulates the frequency, rate, or extent of T cell tolerance induction.

Genes annotated directly (1):
- IL2RA (interleukin 2 receptor subunit alpha): involved in, IBA; IEA

Further genes annotated to more specific terms (2):
- FOXP3 (forkhead box P3)
- PHLPP1 (PH domain and leucine rich repeat protein phosphatase 1)

Identifier: GO:0002664
Synonyms: regulation of T lymphocyte tolerance induction; regulation of T-cell tolerance induction; regulation of T-lymphocyte tolerance induction
Parent terms: is a regulation of tolerance induction
Regulates: regulates T cell tolerance induction
Child terms with annotated genes: regulation of T cell anergy (2)
